Organism: Homo sapiens
Source: GeneSigDB
Tissue: Breast
Study organism: Human
Platform: affy_U133Plus2
Source paper: PMID 20521089, Table21

Genes (53):
- ANK3 (ankyrin 3)
- ARHGAP8 (Rho GTPase activating protein 8)
- AXL (AXL receptor tyrosine kinase)
- AZGP1 (alpha-2-glycoprotein 1, zinc-binding)
- BCL9 (BCL9 transcription coactivator)
- CAVIN1 (caveolae associated protein 1)
- CLDN4 (claudin 4)
- CNNM4 (cyclin and CBS domain divalent metal cation transport mediator 4)
- CRABP2 (cellular retinoic acid binding protein 2)
- DDR1 (discoidin domain receptor tyrosine kinase 1)
- DLG3 (discs large MAGUK scaffold protein 3)
- DRAP1 (DR1 associated protein 1)
- EFHD1 (EF-hand domain family member D1)
- ELF3 (E74 like ETS transcription factor 3)
- EMP3 (epithelial membrane protein 3 (MAM blood group))
- EPCAM (epithelial cell adhesion molecule)
- ERBB2 (erb-b2 receptor tyrosine kinase 2)
- ERBB3 (erb-b2 receptor tyrosine kinase 3)
- ESRP1 (epithelial splicing regulatory protein 1)
- EVI2A (ecotropic viral integration site 2A)
- F11R (F11 receptor)
- FBN1 (fibrillin 1)
- FOSL1 (FOS like 1, AP-1 transcription factor subunit)
- GRHL2 (grainyhead like transcription factor 2)
- GSDME (gasdermin E)
- IGSF3 (immunoglobulin superfamily member 3)
- INHBB (inhibin subunit beta B)
- LDAF1 (lipid droplet assembly factor 1)
- LHFPL6 (LHFPL tetraspan subfamily member 6)
- MB (myoglobin)
- MPP1 (MAGUK p55 scaffold protein 1)
- MYO5C (myosin VC)
- NHERF1 (NHERF family PDZ scaffold protein 1)
- NIPSNAP1 (nipsnap homolog 1)
- NMT2 (N-myristoyltransferase 2)
- PADI2 (peptidyl arginine deiminase 2)
- PLCH1 (phospholipase C eta 1)
- PROCR (protein C receptor)
- PRSS8 (serine protease 8)
- RAB25 (RAB25, member RAS oncogene family)
- RBM47 (RNA binding motif protein 47)
- SELENBP1 (selenium binding protein 1)
- SH2B3 (SH2B adaptor protein 3)
- SHANK2 (SH3 and multiple ankyrin repeat domains 2)
- SPINT1 (serine peptidase inhibitor, Kunitz type 1)
- SPINT2 (serine peptidase inhibitor, Kunitz type 2)
- SULT1A3 (sulfotransferase family 1A member 3)
- TGFB1I1 (transforming growth factor beta 1 induced transcript 1)
- TJP3 (tight junction protein 3)
- VTCN1 (V-set domain containing T cell activation inhibitor 1)
- ZEB1 (zinc finger E-box binding homeobox 1)
- ZHX2 (zinc fingers and homeoboxes 2)
- ZNF217 (zinc finger protein 217)

Signature: Breast_Blick10_55genes_BasalBvsBasalAorLuminal
Table 2 Genes whose expression profiles most markedly and consistently discriminate the Basal B group from both the Basal A and Luminal groups  Positive numbers indicate genes that are over-expressed in the Basal B group and negative numbers indicate those genes that are under-expressed
